# DNA: nuclease

Organism: Caenorhabditis elegans
Source: WormCat

Genes (17):
- B0432.8 (Deoxyribonuclease TATDN3)
- crn-7 (Cell-death-related nuclease 7)
- egal-1 (Egalitarian protein homolog)
- eme-1 (Crossover junction endonuclease MUS81;ERCC4 domain-containing protein)
- exo-3 (DNA-(apurinic or apyrimidinic site) endonuclease;exodeoxyribonuclease III)
- F44E5.15 (N-acetyltransferase domain-containing protein)
- him-18 (SAP domain-containing protein)
- K07D4.2 (GIY-YIG domain-containing protein)
- lem-3 (Ankyrin repeat and LEM domain-containing protein 1 homolog)
- nuc-1 (Deoxyribonuclease-2)
- W02F12.4 (Exonuclease domain-containing protein)
- W04A8.4 (3'-5' exonuclease domain-containing protein)
- W05H12.2 (pseudo)
- Y17G7B.12 (RNA exonuclease 4)
- Y24F12A.1 (Deoxyribonuclease TATDN2)
- Y57A10A.13 (3'-5' exonuclease domain-containing protein)
- ZK1098.3 (uncharacterized protein)
